Ichthyosis follicularis atrichia photophobia syndrome
Homo sapiens, Enrichr library Rare Diseases AutoRIF ARCHS4 Predictions

Set type: genes associated with a disease
Resource: https://amp.pharm.mssm.edu/geneshot/

Genes (200):
A2ML1, ABCA12, ADAM15, ADGRF4, ALDH3B2, ALOXE3, ANXA8L1, AQP3, ARHGEF16, ARHGEF5, ASPG, B3GNT3, BAIAP2L1, BICDL2, BNIPL, C1orf116, C6orf132, CALML5, CAMSAP3, CAPNS2, CARD18, CBLC, CDC42BPG, CDH1, CDH3,
CDSN, CEP170B, CERS3, CGN, CLCA2, CLDN1, CLDN3, CLDN4, CLDN7, CNFN, CNOT12, CRB3, CRCT1, CRYBG2, CSTA, CTNND1, CWH43, DEFB103A, DEFB103B, DMKN, DSC1, DSC2, DSC3, DSG1, DSG3,
DSP, DUOXA1, EHF, ELF3, ELMO3, EPN3, EPS8L1, EPS8L2, ERBB3, ESRP2, EVPL, F11R, FLG, FLG2, FOXN1, FUT6, FXYD3, GGT6, GIPC1, GJB2, GJB3, GJB4, GJB5, GJB6, GRHL2,
GRHL3, HR, IFFO2, IL20RB, IL36RN, INAVA, IQANK1, IRF6, IVL, JUP, KIAA1671, KLF5, KLK10, KLK13, KLK5, KLK7, KPRP, KRT1, KRT14, KRT15, KRT16, KRT19, KRT23, KRT6B, KRT6C,
KRT78, KRT80, KRTDAP, LAD1, LCE1A, LCE1B, LCE1C, LCE1F, LCE2B, LCE2C, LCE2D, LCE3D, LCE3E, LCE6A, LGALS7, LGALS7B, LSR, LURAP1L, LY6D, LY6G6C, LYPD3, MAB21L4, MAL2, MALL, MISP,
MST1R, MYH14, MYO1D, MYO5B, NCCRP1, NECTIN1, NECTIN4, NHSL3, NLRP10, PERP, PGCKA1, PGLYRP3, PGLYRP4, PKP1, PKP3, PLA2G4F, PLXNB2, POF1B, PPL, PPP1R13L, PRLR, PROM2, PRSS22, PRSS8, PTPRF,
RAB25, RHOD, RIPK4, RNASE7, RNF223, RNF39, RP1-20N18.10, S100A14, SACK1B, SACK1G, SACK1H, SBSN, SCEL, SDC1, SDCBP2, SDR9C7, SERINC2, SERPINA12, SERPINB13, SERPINB5, SFN, SLC10A6, SLURP1, SOWAHB, SPINT1,
SPRR1A, SPRR1B, SPRR2A, SPRR2B, SPRR2D, SPRR2E, SPRR2G, SSH3, STAP2, SULT2B1, TACSTD2, TGM1, TJP3, TMEM132A, TMEM184A, TMEM54, TMPRSS11D, TMPRSS13, TP63, TRIM29, WFDC5, WWC1, XKRX, ZNF512B, ZNF750
